Organism: Homo sapiens
Source: DisGeNET, all sources
Class: Disease or Syndrome

Score 0.3 or more (5):
- IL1RN (interleukin 1 receptor antagonist)
- IGHG1 (immunoglobulin heavy constant gamma 1 (G1m marker))
- IGHG2 (immunoglobulin heavy constant gamma 2 (G2m marker))
- IGKC (immunoglobulin kappa constant)
- TARS1 (threonyl-tRNA synthetase 1)

Score 0.1 to 0.3 (56):
- HLA-A (major histocompatibility complex, class I, A)
- IFIH1 (interferon induced with helicase C domain 1)
- SPP1 (secreted phosphoprotein 1)
- TLR4 (toll like receptor 4)
- IL10 (interleukin 10)
- LAMA2 (laminin subunit alpha 2)
- TNFRSF1A (TNF receptor superfamily member 1A)
- PTPN22 (protein tyrosine phosphatase non-receptor type 22)
- FOXP3 (forkhead box P3)
- ADAR (adenosine deaminase RNA specific)
- FAS (Fas cell surface death receptor)
- ATP6V1G2 (ATPase H+ transporting V1 subunit G2)
- C1QA (complement C1q A chain)
- C1R (complement C1r)
- C4A (complement C4A (Chido/Rodgers blood group))
- CAPN3 (calpain 3)
- CAV3 (caveolin 3)
- CCR1 (C-C motif chemokine receptor 1)
- DGKQ (diacylglycerol kinase theta)
- DNASE1L3 (deoxyribonuclease 1L3)
- HLA-B (major histocompatibility complex, class I, B)
- HNRNPA2B1 (heterogeneous nuclear ribonucleoprotein A2/B1)
- IL12A (interleukin 12A)
- IL12RB2 (interleukin 12 receptor subunit beta 2)
- IRAK1 (interleukin 1 receptor associated kinase 1)
- IRF5 (interferon regulatory factor 5)
- MEFV (MEFV innate immunity regulator, pyrin)
- MICB (MHC class I polypeptide-related sequence B)
- NCF2 (neutrophil cytosolic factor 2)
- PSMB4 (proteasome 20S subunit beta 4)
- PSMB9 (proteasome 20S subunit beta 9)
- PTPN11 (protein tyrosine phosphatase non-receptor type 11)
- STAT4 (signal transducer and activator of transcription 4)
- TNF (tumor necrosis factor)
- TYK2 (tyrosine kinase 2)
- DDX39B (DExD-box helicase 39B)
- KLRC4 (killer cell lectin like receptor C4)
- PSTPIP1 (proline-serine-threonine phosphatase interacting protein 1)
- ATG5 (autophagy related 5)
- SMG7 (SMG7 nonsense mediated mRNA decay factor)
- TNIP1 (TNFAIP3 interacting protein 1)
- RNASEH2A (ribonuclease H2 subunit A)
- HCP5 (HLA complex P5)
- TREX1 (three prime repair exonuclease 1)
- TNPO3 (transportin 3)
- SAMHD1 (SAM and HD domain containing deoxynucleoside triphosphate triphosphohydrolase 1)
- ERAP1 (endoplasmic reticulum aminopeptidase 1)
- PRR12 (proline rich 12)
- RNASEH2B (ribonuclease H2 subunit B)
- RNASEH2C (ribonuclease H2 subunit C)
- IL23R (interleukin 23 receptor)
- UBAC2 (UBA domain containing 2)
- FAM111B (FAM111 trypsin like peptidase B)
- AP4B1-AS1 (AP4B1 antisense RNA 1)
- ATP6V1G2-DDX39B (ATP6V1G2-DDX39B readthrough (NMD candidate))
- IL12A-AS1 (IL12A antisense RNA 1)

Score below 0.1, mostly text-mined (193):
HLA-DRB1, DYSF, TRIM33, HARS1, HLA-DQA1, TTN, HARS2, IL1B, TRIM21, MORC3, RBM45, MMP9, CRP, DMD, HLA-C, IFNG, IL1A, TGFB1, TLR3, ADIPOQ, CD274, NLRP3, AGER, GZMB, HMGB1,
HMGCR, IFNB1, IGF1, IL6, LMNA, MRC1, MYD88, S100A8, ADAM17, TGM2, VDR, TRIM24, SMUG1, FGF21, IL37, TLR7, TLR9, NT5C1A, AARS1, ACTB, ACTN3, AIF1, ALOX5, ANXA2, APBB1,
APOE, APP, ARSF, BCL2, TSPO, C3, CAMP, CASQ1, CD34, CD68, CD74, CETN1, CHI3L1, CHRM3, CCR5, CCR7, CNN3, CR1, CTSS, CX3CR1, CD55, DAG1, DPP4, ATN1, ELANE,
EMD, F2R, FHL1, GAST, GALNS, GARS1, MSTN, NR3C1, HLA-DPB1, HLA-G, HPRT1, HSD11B1, HSPA1A, HSPA1B, HSPA5, HSPD1, IFN1@, IFNA1, IFNA13, IGFALS, IL2, IL4, IL5, CXCL8, IL18,
LAMP1, MBL2, MIF, MT-TL1, MUC1, MYH1, NEB, OPA1, PDCD1, PKM, PRG2, PRH1, PRH2, PRTN3, PSMD4, PTGS1, PTGS2, PTPN6, MOK, PLAAT4, RASA1, RBBP8, RIEG2, RYR1, RYR2,
S100A4, S100A11, CCL2, CCL19, CCL21, SRSF1, SRSF5, SNRNP70, SOD1, RO60, ABCC8, TAC1, TRBV20OR9-2, TIA1, TPO, TSHR, UBB, VEGFA, BEST1, ZFP36, CXCR4, NR0B2, TNFSF13, TNFSF10, HGS,
CD83, CD163, PPIG, KL, RGS6, KNTC1, GNE, UBA2, SAE1, ANP32B, SLCO1B1, NFAT5, PUF60, KLRK1, BICD2, TARDBP, CABIN1, CA14, IL1RAPL2, ANKRD1, COQ2, DCPS, CTNNA3, SDF4, HSPA14,
CKLF, TNFRSF12A, CD177, SLURP1, AARS2, FKRP, PAGR1, TUBB6, TRIM63, ABCC11, FBXO32, HFM1, CLEC4C, IFNL1, MIR145, MIR146A, MIR133B, MUC5B

Disease: Myositis
UMLS: C0027121
